microRNA set: embryonic pattern specification (GO:0009880)
Species: Homo sapiens
Database: miEAA, GO Annotations indirect mature

microRNAs (199):
hsa-let-7a-5p, hsa-let-7b-5p, hsa-let-7c-5p, hsa-let-7d-5p, hsa-let-7e-5p, hsa-let-7f-5p, hsa-let-7g-5p, hsa-let-7i-5p, hsa-miR-1-3p, hsa-miR-101-3p, hsa-miR-106b-5p, hsa-miR-1193, hsa-miR-122b-3p, hsa-miR-1238-5p, hsa-miR-124-3p, hsa-miR-1255a, hsa-miR-1255b-5p, hsa-miR-125b-5p, hsa-miR-1286, hsa-miR-1292-3p, hsa-miR-1304-5p, hsa-miR-130a-3p, hsa-miR-130b-5p, hsa-miR-135a-5p, hsa-miR-135b-5p,
hsa-miR-141-3p, hsa-miR-145-5p, hsa-miR-146a-5p, hsa-miR-146b-5p, hsa-miR-1471, hsa-miR-147a, hsa-miR-155-5p, hsa-miR-16-5p, hsa-miR-17-5p, hsa-miR-184, hsa-miR-186-5p, hsa-miR-1913, hsa-miR-192-5p, hsa-miR-193a-3p, hsa-miR-196b-5p, hsa-miR-19a-3p, hsa-miR-19b-1-5p, hsa-miR-19b-3p, hsa-miR-200a-3p, hsa-miR-204-5p, hsa-miR-205-5p, hsa-miR-2052, hsa-miR-20a-5p, hsa-miR-20b-5p, hsa-miR-21-3p,
hsa-miR-21-5p, hsa-miR-215-5p, hsa-miR-216b-5p, hsa-miR-218-5p, hsa-miR-221-3p, hsa-miR-222-3p, hsa-miR-223-5p, hsa-miR-23a-3p, hsa-miR-26a-5p, hsa-miR-26b-5p, hsa-miR-27a-3p, hsa-miR-297, hsa-miR-299-3p, hsa-miR-302a-5p, hsa-miR-302b-3p, hsa-miR-302c-5p, hsa-miR-302d-3p, hsa-miR-30a-5p, hsa-miR-30b-5p, hsa-miR-30c-5p, hsa-miR-30d-5p, hsa-miR-3117-3p, hsa-miR-3133, hsa-miR-3134, hsa-miR-324-3p,
hsa-miR-329-5p, hsa-miR-335-5p, hsa-miR-34a-3p, hsa-miR-3658, hsa-miR-3659, hsa-miR-3667-3p, hsa-miR-3675-3p, hsa-miR-3689d, hsa-miR-3692-3p, hsa-miR-372-3p, hsa-miR-377-5p, hsa-miR-3911, hsa-miR-3927-3p, hsa-miR-3940-5p, hsa-miR-4252, hsa-miR-4265, hsa-miR-4279, hsa-miR-4296, hsa-miR-4302, hsa-miR-4311, hsa-miR-4313, hsa-miR-432-3p, hsa-miR-4322, hsa-miR-4421, hsa-miR-4458,
hsa-miR-4477a, hsa-miR-4481, hsa-miR-4500, hsa-miR-4507, hsa-miR-4511, hsa-miR-4668-3p, hsa-miR-4684-5p, hsa-miR-4697-3p, hsa-miR-4722-5p, hsa-miR-4736, hsa-miR-4742-3p, hsa-miR-4745-5p, hsa-miR-4758-5p, hsa-miR-4766-3p, hsa-miR-4780, hsa-miR-4781-3p, hsa-miR-4804-5p, hsa-miR-484, hsa-miR-495-3p, hsa-miR-519d-3p, hsa-miR-548a-3p, hsa-miR-548a-5p, hsa-miR-548aa, hsa-miR-548ab, hsa-miR-548ad-5p,
hsa-miR-548ae-5p, hsa-miR-548ak, hsa-miR-548am-5p, hsa-miR-548ap-3p, hsa-miR-548ap-5p, hsa-miR-548aq-5p, hsa-miR-548ar-5p, hsa-miR-548as-3p, hsa-miR-548as-5p, hsa-miR-548at-3p, hsa-miR-548au-5p, hsa-miR-548av-5p, hsa-miR-548ay-3p, hsa-miR-548ay-5p, hsa-miR-548az-5p, hsa-miR-548b-5p, hsa-miR-548bb-5p, hsa-miR-548c-3p, hsa-miR-548c-5p, hsa-miR-548d-5p, hsa-miR-548h-5p, hsa-miR-548i, hsa-miR-548j-5p, hsa-miR-548k, hsa-miR-548l,
hsa-miR-548o-5p, hsa-miR-548p, hsa-miR-548t-3p, hsa-miR-548t-5p, hsa-miR-548w, hsa-miR-548y, hsa-miR-552-5p, hsa-miR-5587-5p, hsa-miR-559, hsa-miR-567, hsa-miR-5683, hsa-miR-5690, hsa-miR-5699-3p, hsa-miR-595, hsa-miR-6086, hsa-miR-623, hsa-miR-6511b-5p, hsa-miR-655-5p, hsa-miR-657, hsa-miR-6721-5p, hsa-miR-6733-3p, hsa-miR-6744-5p, hsa-miR-6748-3p, hsa-miR-675-3p, hsa-miR-6771-3p,
hsa-miR-6780b-3p, hsa-miR-6793-5p, hsa-miR-6801-5p, hsa-miR-6811-5p, hsa-miR-6818-5p, hsa-miR-6831-5p, hsa-miR-6841-3p, hsa-miR-6851-5p, hsa-miR-6867-5p, hsa-miR-6881-3p, hsa-miR-6882-3p, hsa-miR-6887-3p, hsa-miR-6889-3p, hsa-miR-7108-3p, hsa-miR-7152-5p, hsa-miR-7847-3p, hsa-miR-7856-5p, hsa-miR-8054, hsa-miR-8055, hsa-miR-873-5p, hsa-miR-877-3p, hsa-miR-92a-3p, hsa-miR-93-5p, hsa-miR-98-5p
